GO term: clathrin complex
Species: Mus musculus
Database: Gene Ontology annotations
Description: A protein complex that consists of three clathrin heavy chains and three clathrin light chains, organized into a symmetrical three-legged structure called a triskelion. In clathrin-coated vesicles clathrin is the main component of the coat and forms a polymeric mechanical scaffold on the vesicle surface.
Identifier: GO:0071439
Synonyms: clathrin triskelion
Parent terms: is a membrane protein complex; part of clathrin coat
Aspect: cellular component
Evidence codes: IBA biological aspect of ancestor; IEA electronic annotation; ISO sequence orthology

Genes annotated directly (8):
- Aak1 (AP2 associated kinase 1): part of, ISO
- Baiap2l2 (BAI1-associated protein 2-like 2): part of, IEA; ISO
- Clta (clathrin light chain A): part of, ISO
- Cltc (clathrin heavy chain): part of, IEA; IBA; ISO
- Sclt1 (sodium channel and clathrin linker 1): part of, ISO; IEA
- Scn10a (sodium channel, voltage-gated, type X, alpha): part of, ISO; IEA
- Vps33a (VPS33A CORVET/HOPS core subunit): colocalizes with, IEA; ISO
- Vps41 (VPS41 HOPS complex subunit): colocalizes with, IEA; ISO
